# congenital secretory chloride diarrhea 1

Organism: Rattus norvegicus
Source: Alliance of Genome Resources disease annotations
Evidence codes: IEA electronic annotation

A secretory diarrhea characterized by excretion of large amounts of watery stool containing high levels of chloride, resulting in dehydration, hypokalemia, and metabolic alkalosis that has material basis in homozygous mutation in the SLC26A3 gene on chromosome 7q22-q31.

Associated genes (1):
- Slc26a3 (solute carrier family 26 member 3): implicated via orthology, IEA based on SLC26A3 (Hsa), Slc26a3 (Mmu)

Identifier: DOID:0060296
Synonyms: congenital chloride diarrhea; congenital chloride diarrhea, Finnish type; congenital chloride diarrhoea Finnish type; congenital chloridorrhea; congenital secretory chloride diarrhoea 1; congenital secretory diarrhoea, chloride type
Parent terms: is a secretory diarrhea; is a autosomal recessive disease; is a congenital diarrhea; is a inherited metabolic disorder
